Organism: Drosophila melanogaster
Source: Alliance of Genome Resources disease annotations
Evidence codes: IEA electronic annotation

Associated genes (3):
- CG32271 (uncharacterized protein): marker via orthology, IEA based on Elane (Rno)
- CG33159 (uncharacterized protein): marker via orthology, IEA based on Elane (Rno)
- sphe (spheroide): marker via orthology, IEA based on Elane (Rno)

Disease: suppurative periapical periodontitis
Acute or chronic inflammation of tissues surrounding the apical portion of a tooth, associated with the collection of pus, resulting from infection following pulp infection through a carious lesion or as a result of an injury causing pulp necrosis. (Dorland, 27th ed)
Identifier: DOID:2562
Synonyms: apical abscess; apical alveolar abscess; apical alveolar abscesses; Apical Dentoalveolar Abscess; Apical Dentoalveolar Abscesses; Dentoalveolar abscess
Parent terms: is a periapical periodontitis; is a Abscess
